FOXM1 (forkhead box M1) (part 1 of 4)
Homo sapiens, TFLink, small- and large-scale evidence

Targets (13028):
SAP30BP, COPS6, CEACAM6, PGBD1, ATR, SEMA3C, HDAC10, HAUS1, BAG5, PDIA4, HIGD2A, DPP3, EIF4E3, SLC20A1, RAB1B, TJP1, RAB4A, NONO, FLVCR1, CDK18, OR2A5, E2F3, HMGA1, CXCL11, ATP6V0E2,
SAMD4A, FAM149B1, MASP2, ASB1, SELENBP1, MRPL49, ZNF641, ZNF180, ANKRD31, CFAP221, KDELR1, CUTA, PARP8, FIS1, SFXN1, C5orf15, PHETA1, EARS2, SLX4, LARP1B, IFNGR2, KATNB1, RABGEF1, MEIS3, SMARCAL1,
SCN1B, YPEL1, TIMMDC1, RCAN3, PTP4A2, CEP97, TRIM23, SCN4B, NAALAD2, ESRP2, IKBKG, MAPK7, TTC39B, ZNF286B, PCNX1, POGZ, DLEU1, ISG20, LSM14B, ALG14, XG, ZFHX4, PTPN4, KIAA0753, HIVEP1,
GLB1L3, TICAM2, HCN1, RAB13, SMC5, RHOBTB2, PCK2, EEF1B2, SH3RF2, IL10RA, SMTN, KMO, PARP2, ZNF507, CEBPD, FFAR2, ARHGEF38, COPS5, THOC1, OXNAD1, PCYT1A, UBTD1, TSGA10, SLTM, PAMR1,
PPM1K, CCNB3, PARG, AKAP17A, PBXIP1, CDCA5, CCL4, F3, SMU1, ZNF184, FANCG, ZNF93, LAMTOR4, MRPL4, ATP11B, RAD51AP2, FUBP1, CNOT12, TDRD5, TLL1, RNF25, SAMD8, ACAP2, TMEM44, OAF,
NUDT1, DPYSL3, ZNF146, NCEH1, MATCAP2, ZFP82, EPM2A, BLTP3B, B4GALNT1, WRNIP1, MEIOB, TBC1D19, TRIM21, KRT76, BSDC1, ARHGEF10L, NAP1L1, RCC1, DCSTAMP, DNPEP, SENP2, COQ8A, RELA, CDC16, MRPS11,
FBXO43, MAP3K21, ADCY7, TRIP11, SGK1, PDE7B, IFT43, SNRPB2, ZKSCAN5, ALKBH8, SYT7, CCL2, ITM2C, ANAPC2, SAR1B, ZNF28, DIS3L, MYCN, BNIP3, INVS, TMEM134, DDX1, SMG1, GSTA4, GFER,
WEE1, RALBP1, HEY2, ENDOD1, ACBD7, GLRX2, KBTBD2, TRAV17, FBXL17, SSR4, INTS13, CRB1, VPS28, CHD1L, SMG8, STK38L, PPP1R15B, OSBPL3, RBM7, TRBV13, RNF128, TMEM175, ATXN7L3, MGAT4B, KLHDC10,
ABCC8, FPR3, VPS13D, APOBEC3D, OTUD7B, SLC4A5, QTRT1, ARL5A, TEPSIN, KIAA1328, ATP13A2, TUBB4A, IFRD2, ZNF562, TM2D3, SCYL3, ZBTB1, CPE, BLOC1S5-TXNDC5, MRPL19, RFPL3S, CD4, SSH2, CCS, CEP85,
DUSP9, ICAM4, MAGED1, FAM234A, P2RY6, DGLUCY, NUDT16, IZUMO4, SIPA1, SORL1, FGFR1OP2, CCND2, ERGIC2, HDGFL2, EIF4EBP2, TRIM65, DIMT1, WBP4, CEP15, NBAS, CYC1, RUVBL1, SLC15A3, SRGN, COA8,
FKBP8, EPC2, SCAP, TCEAL1, HSD17B7, CUL2, KIF23, MED13, YWHAB, HOXB6, RRP7A, TAF9B, SRGAP3, MAGI1, MFAP3, INTS6, CSAD, TG, UIMC1, GPN3, ABHD16A, BORA, DDN, PDE4C, NUDT21,
EXOSC2, SCMH1, CENPH, EDC3, TP53BP1, FLRT3, FNTB, VPS51, PRH1, FOXN3, CBY1, RFX3, HBS1L, IPO4, IFT74, TCP11L2, MARCKS, VPS26B, SAMTOR, RAE1, ADGRG6, ZNF248, CEP85L, FPGS, DOCK4,
CARM1, CHD9, GLCE, MTIF2, ZC3H3, SUMO1, MAP3K14, PCSK5, SELENOH, CHCHD10, PKP4, CLEC4C, GRPEL1, RPL26L1, ODF2L, TRIAP1, CTRB1, AKR1B1, LGALSL, SH3TC2, HSPB6, RCE1, NEUROG2, PTGS2, PLAC9,
MRPL11, LMO2, RIC8A, ERCC1, SEMA7A, NLGN2, SLC35A5, DCUN1D1, DLX2, EEF1E1, PI4KB, MAGEF1, PRKCD, AKAP5, OSCAR, CYS1, TBPL1, DERPC, KPNA4, PCSK1, L3MBTL1, ATP6V1C1, LOXL1, KCNQ5, ATP6V1C2,
KCNH8, POU2F3, STT3A, COMMD9, RTN4RL1, EDEM2, RSAD1, RALGDS, GABBR2, HIKESHI, PIGG, MDH1, STKLD1, RAB5A, LRRC8B, PFDN4, CLCN4, SNRNP70, PA2G4, APIP, C6, CTTNBP2NL, MALRD1, SART1, TUBA1B,
CSHL1, REEP4, LYPD1, PPP2R5A, SIRT5, RETNLB, MEIG1, NAXE, CFAP43, MINDY3, PELO, RASGRP1, CIBAR2, SACK1E, INSIG2, TENT4A, HDIP1, PPIL4, ADH7, SPPL2A, MYDGF, MAGIX, AP4E1, B3GALT4, DNAH11,
DKK2, DAND5, SLC66A3, ARHGEF1, NMT2, TEC, MALSU1, OR2A14, GLTP, GTF2E1, NOX5, CT45A10, TRUB2, DYNC1LI2, BTBD16, COA6, KRAS, DNAH6, ADGRE3, ZG16B, PSMG3, RUNDC3B, CDC42EP2, C22orf31, PPM1B,
BAMBI, TTC6, ZCCHC24, CNTROB, GPD2, P2RX4, NME6, BLNK, DAGLB, SYBU, ZSCAN21, ZNF492, UTP4, RND3, FKBP2, SUSD6, UBE2Z, RAB8A, USP47, SRBD1, SNRNP200, DCTN3, ESYT3, CDK12, PPP1R11,
PYROXD2, COPB2, XKR6, ZNF70, TNFRSF21, CAPZB, SLC4A11, NOC3L, PPP1R12B, TSNAX-DISC1, IGF1R, CNTN3, LRP5, UBL5, TGFBI, SENP5, USP43, NCLN, C2CD4A, PRR14L, MLLT6, HSPBAP1, POP7, LIMS1, NUDC,
EXOC8, NDUFB1, NCKAP5, SLC12A2, ESR2, CLMB, SOST, ENTREP3, PRMT9, ADGRG1, NRBP1, TRAPPC12, CRBN, HSPA13, PNMA1, GULP1, LRCH1, TBC1D32, CPED1, GRHL2, ADPRM, MGLL, ARHGAP21, TMEM139, LITAF,
MEF2B, AQP7, RMI2, KIFC3, NFIA, PKD1L2, ZNF726, VPS53, PARP16, STAG1, TSACC, CTSS, HSPA8, USH2A, PEX1, RPS19BP1, IDI1, CD53, TRAV18, MCTP2, DDX51, FBXO25, SLC9A4, HESX1, DENND4C,
HECTD4, NBPF11, ZNF280B, MEA1, PIP4P2, ZNF324, CLCF1, DNAH12, TIMM44, RHOV, EGF, HCN2, HPS6, EXOSC5, UBR4, DNAJC5, THG1L, CBX2, KMT5B, TRAPPC4, OLFML3, BBIP1, ITGA3, AKR1C1, ACBD6,
NHLRC2, DTNA, AP2B1, TNFRSF12A, NAV3, L3HYPDH, ARL14EPL, BAG6, ADRA1D, SNTN, ATP5MC3, NKAP, EXPH5, PCDHB11, PDZD8, UROS, H2AJ, LENG1, SIRT6, DNAJB9, ATG4C, FGFR1, STRA6, ODAD1, SNAP47,
SHISA9, ZNF593, ANKRD36B, DUSP3, USP38, ESF1, CELF1, TPRN, ZNF554, IQGAP1, COQ2, EPCAM, MINPP1, FCHO1, ZNF317, FAM120AOS, POLR1D, TRMT1L, PIP5K1A, ZNF16, ELOC, MOB1B, AARSD1, CCDC88B, TXN,
MISFA, ERG, LRRC37A3, CXCL10, PARP1, MRPL21, ANKRD49, RUMY2, HS6ST1, TRIM28, TMEM250, CA13, GLOD4, ZNF586, NPL, USP12, TBX10, COLGALT2, LRRC25, ERV3-1, RCVRN, BABAM2, KEL, SHCBP1, HCFC1,
OPHN1, IVNS1ABP, GAD1, CHCT1, ORC2, CD33, TOP1MT, HOXB7, IGFBP3, LDLRAD4, CASD1, RBM48, UQCRB, RUFY4, ZNF112, CUEDC2, AGTRAP, FST, FAM217B, PSMG1, ZRANB2, PLAAT3, VAPB, PRKAR2B, CFAP206,
NGDN, ARPP19, JARID2, SPINDOC, RRAGB, CASC3, RTCA, PLEKHA4, TRABD, QPCT, ORMDL3, PLSCR2, GCDH, MPIG6B, ADAMTS1, ZNF814, RNH1, MKNK1, FHOD3, PYCR3, NDUFA3, POM121, DAZAP1, XBP1, DNAJA1,
DOCK1, RHNO1, TMEM245, MCM7, NR2F2, SRSF1, USP24, TMEM216, ANKRD34A, CDPF1, SPRYD7, WDR11, SLC37A1, ZNF462, RADX, PGPEP1, EYA3, PLEKHA8, GATA2, BKGD, VSTM2L, CCDC77, NMB, TYRP1, SLC7A1,
CDC26, PCSK7, IRX3, NCSTN, PTDSS2, MAPK4, RND2, ZNF776, ASF1B, ZBTB49, SEPHS1, EHD1, LMO1, PXN, PLCB3, ZNF609, AURKA, DMGDH, TRPC4AP, MFAP4, PUS3, WAS, NAA11, IGHMBP2, MAN2B1,
PLEKHF2, ACVR2B, GNAT1, FBXL2, RRAGC, MNAT1, ZNF587B, FBXW7, GSK3A, KCNA6, ACAA2, FBXW11, PNRC2, SLC25A27, ZCCHC8, IRF2BP1, CAPNS1, CCL26, RAB33A, TOX4, CCDC142, CFAP92, KRT12, TTLL1, MAMSTR,
HACL1, AGPAT5, EDRF1, KREMEN2, MYO19, CSRP1, CNP, DYSF, NFKBIZ, ENPP4, SYTL5, NICOL1, HINT2, TBP, ICAM3, CCDC50, EEF1AKMT2, INHBA, OTUD1, CEP43, CRY2, TEF, NRM, HTR1A, MVB12B,
SH3D19, PKIG, CDK13, HTD2, SLC25A36, GREB1L, HMOX1, ANKRD40, HLA-DRA, MYD88, MED8, MS4A4E, MECOM, SORD, PIBF1, GET4, MAP4K1, TPST1, SLC22A2, WSB2, ACKR2, PDZD2, NUSAP1, GRIFIN, PAFAH1B3,
ACADSB, LAT2, BLOC1S4, SENP3, SUCLG2, MMAB, OSM, NTAQ1, SLC8A3, SIX2, IGBP1, FLT3LG, ATL1, ZNF35, EIF3I, COPB1, MID1IP1, ACTR5, CCDC30, LARP4B, ANKRD54, CCBE1, MAPK9, SH2D6, ZNF213,
ZHX3, HYCC2, TP63, CTCFL, SCGB1D2, E2F4, URB1, UQCC3, TMEM232, SEC22C, GFUS, MRPS24, EEF1G, RFNG, SORCS2, PLCXD1, UBE2J2, SART3, TTC1, CCAR2, ANKZF1, PRR14, AKR1A1, AVPI1, ZFYVE28,
BPGM, RASGEF1B, MTHFSD, RPL32, IFT80, FHOD1, TMEM94, ARMCX5, XRCC6, NCBP2, MROH8, CLSTN1, HROB, HDDC3, PEX11B, TMEM50A, LBX2, TPP1, COG4, PFN1, GTPBP10, PPFIA3, RTCB, SMC2, ACACB,
RNF224, CRIP1, LIAT1, IFITM1, DLG3, PSMC2, DYNC2I2, CAMK1, DCUN1D5, VAMP2, DAB2, TBCE, MRM2, C6orf47, PRRT2, ASPNAT, DQX1, SNAPC2, TMED8, COPS7A, GGH, UROD, CMTR2, EEF2K, TMEM62,
NTPCR, PISD, HNRNPUL2-BSCL2, PDCD11, GEMIN4, MYBL2, PITPNC1, TMEM65, ASTN2, NFKB2, GIPC1, TFDP1, ZFPM1, MDM2, ESYT1, FAM178B, PEX14, CAPS2, PRDX3, PCBP1, IFT57, LSM7, SCNN1G, PCM1, LMLN,
UFL1, MRPS18B, FAP, DIDO1, DYNLRB2, NXT1, CRIP2, SFXN2, SBDS, EHD4, ZNF429, NME4, ITGA8, GRAMD2B, PCNT, SPRYD3, DACT3, KIF18A, RPL34, ATP6AP1, DDX60, RP2, MTMR14, PPP1R21, NEK3,
MDM4, IFT38, MEX3B, IRAK2, ITPRIPL1, RPS10-NUDT3, PTAR1, TIMM29, ELK1, N4BP1, IFNB1, SAMD11, PYDC1, PUSL1, NLGN1, SCML4, PHACTR4, ZNF493, XIAP, ABITRAM, ATXN2L, HMGN4, NRN1, PKP1, CD2BP2,
NDUFAF8, NDE1, CIPC, ZFX, CAMKK1, PUS1, TLL2, MCM8, KIAA1143, ATP6V0A2, PLK4, SYT5, ATP6AP1L, ARMC1, BAALC, ACO2, ELF2, SLC15A4, KRABD2, ATXN3, FAM187A, NIPBL, NDUFB7, SFMBT2, FOXO3,
REEP3, RNF144A, ZNF774, RAB14, CHAC2, TOP3A, SRPK1, LRRC56, ITGA1, PADI1, ZNF66, ARHGAP32, NSMCE1, STARD10, MELTF, USP15, SLC8B1, ASB7, PIGF, ASB15, GCC2, MTMR12, ESS2, BICRA, NDFIP1,
CENATAC, PRRC2B, ZBTB8B, DPYD, PHF14, RPP40, SET, SLAMF6, IPO9, RPL18, GNAL, TAS2R9, C22orf23, POLG, SH3GL1, SELENOS, KLHL22, RPL22, ZNF224, MIB1, RBM27, PRELID3A, NPRL3, PIGZ, CCDC87,
KLHL12, GPR183, LTK, SIK3, ZMYM2, AARS1, CFAP68, GDAP2, LDLRAD3, LILRB4, NPC2, ZFP90, USP37, FOXP4, GGA1, FOLR1, TBC1D10C, SPIN1, PARP3, ZNF217, PES1, MTRFR, TELO2, LCP1, HMX2,
PRICKLE3, POLR1F, ZNF582, KDM5A, SGCE, RPL4, ZNF10, SDHD, UBE2L6, PDE6D, DENND3, TTC34, LCORL, HFM1, CD302, LRRC43, RCN1, GTF3C3, REX1BD, SEPTIN6, SEMA3B, TAF15, TMPO, NT5DC2, STRIP1,
ITSN1, LGALS14, SSC5D, IPO11, NKX3-2, BLMH, WDR27, SLC2A3, RPN1, GTF3C6, CDAN1, CHN2, TMEM229A, ZNRD2, CAMKK2, LMNB1, MAPRE1, CPEB4, RFX2, GSTK1, NBPF1, GOLGB1, ANKRD16, SLCO2B1, MIF,
ERCC6L, WDR24, TTC21A, BLM, ZNF670, ASPHD2, C9orf85, DENND6A, CCDC6, RBM26, EMX1, PHB2, C3orf86P, CYP51A1, TEX2, PTP4A1, CARD8, H1-5, WFDC3, CHRNA7, RBM12, NFKBID, ZNF57, NATD1, COPS4,
CYTH1, RCAN1, MACROD2, STARD3, RPAP2, ATRAID, CSTF2, ACSM1, RBBP5, CENPU, ZNF589, RAD51D, ASCC2, TIMM23B, ORC5, SOAT1, PHAX, GM2A, MAP3K5, TMEM260, INO80C, KCTD11, DZIP1, WDFY3, SPESP1,
RAN, RNF168, ATP1A1, NUDT9, AGPAT3, BCCIP, CSF2RB, SLC25A33, KLK6, AFG2B, MRPL38, CYB5D2, TAF1D, FERMT2, TBC1D5, FRG1, MRTFA, BCAS4, BRAF, C5, RBM4B, ZNF165, AQR, ATMIN, ZNF521,
SNX1, GATB, YRDC, SRP68, ACE2, BLZF1, OGFOD2, TUFM, RASAL1, COL4A5, ABCF3, ISCU, PDLIM1, INPP5K, SETBP1, PLEKHH1, ZDHHC12, PRCD, MARS1, TRAPPC13, SIPA1L3, GOT1, HDAC3, NXN, CFAP251,
BASP1, CYP24A1, AACS, KIF3C, CLIC4, COMTD1, VOPP1, LIMD1, NDUFS5, THRA, COTL1, NOTCH2NLA, PSMD11, RAPGEF2, SLC12A1, TWF2, EPB41L4A, BLCAP, MTA2, RFWD3, EMC7, HYOU1, KCNIP3, TPM1, LMCD1,
NOS3, MPND, FAAH, TEX19, SLMAP, FBXO6, C20orf96, KHDC1, ST6GALNAC6, TRBV5-4, FAM107B, C10orf143, HOMER1, DAPK3, HSPA4L, VSIR, YIPF7, UBASH3A, IGLV1-47, ACKR3, PAK1IP1, OPN5, TXNL4A, STAP2, C1D,
NBEA, TATDN1, GPR39, PCBD2, ARPIN-AP3S2, TSNARE1, ZNF579, MRPL12, MTRR, CCM2, UBR7, ARHGEF11, ALDOC, TAF1A, PROCR, NOVA1, KMT2E, TMEM198, SLC22A4, S100A16, TSPAN33, COX10, USP14, ZBTB4, TMPRSS7,
AP4B1, KCP, TAS2R5, GPS1, IKZF3, GNPTAB, CLSPN, MSANTD3, KRT18, TEX9, ZNF185, GLT8D1, LIFR, SRP72, COL11A2, PAIP1, USE1, AKAP19, KCNE4, POU2F2, PIK3CG, ZFYVE19, PFDN5, ULK1, LIG4,
TCN1, POLD3, KLLN, MECR, CPSF4, GPR149, ZFP1, DDX39B, JAGN1, DLGAP4, HSCB, JAZF1, TLR6, NUP85, PCGF6, MAP2K2, GNA12, RNF150, ATP10B, SPPL2B, KEAP1, IER3, PRSS12, GALK1, SLITRK6,
MCAM, CHMP4B, PLEKHF1, MT-CYB, ANKRD39, TATDN3, AMD1, RASAL2, EIF3A, TTC24, TXLNA, FRS3, RTL8A, IRAK4, TPGS1, STARD8, DENND11, TMEM59, TRMT10A, POF1B, ZC3H12A, MAT1A, RBSN, ZSCAN20, CTNS,
XTBD1, TMEM205, SRC, CD276, VCF1, PARVA, RHBDF2, TRIM6, BEX3, NCR2, UQCC6, PSMD9, ABCD2, SBNO1, SFSWAP, UBE2V2, IL1R2, PBX3, TBX20, SLC38A8, ZFR, GATC, IL34, DELEC1, ATXN1,
SYS1-DBNDD2, RANBP1, HSPA1A, CNPPD1, SCN8A, TBX6, TNFAIP6, GRINA, TOB2, UBAP1, OR13C2, UBL7, BCL2L11, ITPR1, RPTOR, IFNAR2, MOV10L1, C9orf72, ZC3H6, JAM2, SURF2, AQP6, ZNF568, GOT2, DENND1C,
METTL3, EXD1, TRAC, CNTNAP2, KMT5A, TIMM17A, NR6A1, MRPS7, CRABP2, BOD1L1, PLCH1, SLC25A40, TRMT112, PFDN1, ZNF624, PRIM2, GPATCH11, AHNAK2, CSTPP1, AREL1, FAM135A, GID4, NR1H3, KDM6B, SNX2,
GPAT4, BRIX1, CCDC171, AGBL5, HSD3B7, DNAH7, AASDHPPT, SMURF1, BCL6B, SLC39A7, ZBED3, TMEM91, ELOA2, PDZK1, CDC25A, PHLDA3, RIPOR2, TPD52, PGR, MED22, TAF1C, CYB561D2, NCOA1, SPSB4, THTPA,
GTF2H4, GAS2L1, CRK, GSAP, TNFRSF10A, DCLK2, NAB2, TXNL1, RAB35, RSU1, ZNF253, RHBG, KDM1B, SGMS1, UQCR10, GSG1L, STX19, LRRC63, ANK3, CISD1, MRPS30, THBS4, MAD2L1BP, TRAPPC2, GPRC5B,
XRCC1, OBSL1, IL17REL, ARAP2, CKB, NIN, ACVR1, WDR76, JKAMP, SLC4A7, MYCL, JMJD6, LAD1, EIF2AK1, H2AC11, NAT10, ST3GAL1, POLR2B, MORN4, SV2C, ITGA9, PRR5L, UBA5, TULP3, INIP,
DDX42, RWDD4, POLR1E, ATP6V1G2-DDX39B, ZFYVE21, SPATC1L, SYCE2, NUP35, FBF1, RBM28, DDX3Y, B3GNT4, NSUN6, SMAD5, SOX2, ZNF519, HMGCL, FNDC3B, ZC3H11A, FANCE, HTR3A, C10orf90, FXYD3, TLE6, CEP78,
CNTRL, DNAI4, STEEP1, LAMA2, SPCS3, TBCK, SPATA12, TBC1D12, COPE, COX7A2L, GUK1, IER2, MTERF2, POLR3A, ARHGAP5, IDH3A, WDR77, VAV2, GARIN5B, BNIPL, SLC16A9, STEAP1B, SMAD1, TNFRSF17, CSTA,
TGFBRAP1, BOLA3, TUBD1, C6orf62, CHERP, TMEM64, NDST1, SGSM3, KCTD9, MRPS14, TMEM97, AIRIM, NCKAP1, APLF, MTF1, FBXO38, GLO1, MRPL30, SUMF2, INSIG1, PAFAH1B1, PIGX, NEU1, MAEL, IFI6,
ZNF394, NEDD8-MDP1, STRADA, UBR1, ZNF786, PDZRN3, ARIH2OS, FSTL3, RASGRF1, SRPK2, CDADC1, TFAP2E, STMN3, NFX1, TRAV41, SALL2, MT-ND1, CHCHD7, IGFBP7, MARCKSL1, CD72, C1S, GORASP2, ECHDC2, SYNJ2BP-COX16,
ZNF664, CNTLN, HSP90AB1, MRPL14, TASP1, LYSMD1, PTPRH, IL33R, PRKD2, DRC3, TMEM127, ANKRD23, SLC33A1, NAA20, TRIM24, MEF2C, DRAM2, ANAPC7, DPF1, ATN1, UGGT2, ARFIP1, ADAMTSL5, STAG3, RNMT,
NT5E, ZCCHC10, ZZZ3, THADA, AKAP8, WDR73, FANCD2, YJU2B, NCKAP5L, PPP1R13L, PIP5K1C, ARMC8, ITPR3, ARHGEF26, PLEC, USP33, MORC3, RFXAP, GFM1, ITLN2, CTNND2, ARHGEF40, GATAD2B, DPP9, PRAME,
DCBLD1, RNF225, ZNF329, STK40, DBR1, GPR21, CATIP, NINL, SNRPC, OCIAD2, HOXD1, PPP2CB, SRPX2, SYAP1, CDIPT, MBIP, TDRD7, ELMOD2, AIFM1, LRIG1, GTPBP2, TGFBR3, IL17RD, CMPK1, HLA-DRB5,
CCP110, PTMS, DPYSL2, SNAI2, C8orf34, POLR2J, ZMYND11, HAGHL, KCTD21, TXN2, CCDC24, HYLS1, PSMD8, MCAT, RSL24D1, RASGRP4, MAVS, SLC67A1, UBA6, FAM168A, RAB11B, FRAT1, BIN1, SLC19A1, C1QTNF1,
ZNF788P, APC2, PDCD1, MAFG, WDR45B, GPANK1, PRNP, ZFP36L1, UFM1, CEP76, LRRC37B, HTR2B, ULK3, PROCA1, DDX17, CD200, PATJ, CEP95, ASH1L, ETNK1, MFSD1, BSG, GNB1L, TONSL, TRAPPC9,
USP3, GPR171, CA12, SOCS4, PCMT1, AGAP6, ATP13A3, GON4L, TMIGD3, NXPE3, MTPAP, TMEM161A, CCDC59, CYB5B, HLA-DMB, HMGCS2, SLC25A15, SCOC, POT1, MRPL27, MS4A7, B4GAT1, SBK1, LRRC8A, KCTD17,
RPL19, RAD18, GRIN2A, FRYL, MAPDA, TRUB1, KIF21A, DCUN1D3, HAS3, GLIPR1, ALOX12B, SOD2, FOXJ2, ACP1, CEACAM1, CDKN1B, ST6GALNAC4, KRR1, CRYBG3, RRP36, DUSP10, HRAS, ECH1, TMEM219, KCTD3,
MTCP1, GET1, TKFC, GTSE1, OOEP, LNPK, TMEM187, PARD3B, SYNE1, CZIB, S100A7A, RNF146, WDR37, UQCC1, NPY1R, RNF126, LYRM9, SEPSECS, DIO1, FCMR, MCL1, IL13RA1, PRRC1, TMEM254, DNAJC10,
ZSCAN26, CCDC122, GPLD1, NEDD9, USP28, ADM, TUFT1, FABP6, CAPRIN2, ARID4B, ANK1, ABRAXAS2, BCR, HADHA, FAM8A1, CDK14, GJB1, PSME1, NDUFB10, SPATA24, ERCC8, DPP6, CLNS1A, ADAM19, PPM1H,
POGK, UCN2, SDC2, NRG4, TMED4, HECTD2, SNF8, ERI1, CDK19, RNF183, HEMK1, HOXA9, TRIB3, DPY19L2, TRAJ6, TTC27, RPS10, MUC13, ZNF321P, TMEM53, JAK2, HS6ST2, PRSS27, TSLIG3B, SMPD3,
PSMG2, C2orf92, TPD52L2, ENHO, TESMIN, ITPK1, CNIH2, TRAV10, CGGBP1, LINS1, IGF1, P4HB, ATP5PF, SLC16A5, C2orf68, SASS6, MIOS, NAGLU, ZFP37, USH1G, RGMA, DHRS3, PIP4P1, KPNA3, COL4A2,
PPP1R26, GPBAR1, NR3C1, SYCP2L, APTX, BCL6, POLR1B, TAOK3, NUP107, TSFM, NLK, DNLZ, C7orf25, CCDC71L, FGFRL1, PTGER1, HEXIM1, LYPD3, ZNF862, TXK, PLIN3, UHRF2, PPM1J, YBX1, NAA60,
NLRP3, COL8A2, CENPP, CASP2, ROCK1, PTPRA, SLC61A1, NCAPH2, TAOK2, SRSF7, ALG6, C17orf75, SLC26A8, ABTB1, ARHGAP10, LGMN, ACRBP, GNB1, CHP1, NGEF, RANGAP1, KAT7, CAPN13, CYP46A1, ALDH7A1,
FOXA3, TMEM14B, RB1, FANCL, PLPBP, MRI1, PPIE, EXOC4, SP2, ARPC5, NCALD, SEPTIN1, YOD1, GOLGA5, CASP10, TBC1D2, ERAP1, TBC1D22A, FAM167A, TICRR, TPCN1, GOLPH3L, CEP290, CC2D2A, SEMA4D,
PNMT, TOE1, IGSF9, PDE8A, KSR2, GALK2, CCDC83, CIRBP, ADIPOR1, ZFP14, ABHD14A-ACY1, IDH1, SH3BP4, CELSR1, ANKRD29, TBC1D17, ESPN, ACBD5, SPATA6L, UPF1, EFCAB12, HK2, TLDC2, NCOA5, SYT14,
NUDT8, PPP5C, CAMK1D, EFNB2, MTOR, KCNB1, GBA1, LYLDT1, CIC, KLF6, IGF2BP2, EMP2, PLCL2, SNAPC3, KIAA0040, SCFD2, ABCA6, ARFRP1, SYP, BLVRB, DOHH, BFSP2, CDK9, COMMD8, ADGRF3,
ARHGEF6, CACNA1A, DDX54, CLN5, LRIF1, AGK, TBL3, KIRREL3, ANXA6, GRK2, IQANK1, FOXA1, STK10, NHERF1, MIER1, STING1, SLAMF1, CLUH, DNER, SRD5A1, TNFRSF6B, MTIF3, ELP3, ORAI3, PGM1,
PON2, NARS1, DNAJC9, CCR5, RPAP3, TYW2, POLRMT, DOCK10, PROKR1, EPHA4, TFAP4, GNGT2, SQLE, CTDSPL2, CNGA4, SLC35E2B, GYG1, RAB18, CDK11B, FAM117A, THOC5, GTF3A, DAGLA, SCAND3, CIART,
CHMP5, KIAA1191, ZSCAN25, VCPKMT, ALDH1A2, COL7A1, ACYP1, UBXN2A, KDSR, C1orf122, GIGYF1, CALM2, CAB39, MCF2L2, MVB12A, DUSP16, BTBD7, ESRRA, PGAM5, FNDC5, RTBDN, RAB3GAP2, ZNF18, SIX5, RPS3,
NPIPB2, NUDT17, TMEM86A, UBE2I, ZNF8, ADPGK, ITPR2, PPP1R16A, KGD4, FAM78A, NTSR1, AFP, TP53, VPS54, SHF, AFAP1, MARK3, SPATA2L, GOLGA8B, KCNIP2, GOLGA3, RARS1, SSRP1, GGCT, UBP1,
HAS2, MICOS13, OBSCN-AS1, ATP6V0A1, TMEM141, INCENP, KNOP1, NUP88, ZNF114, KRTAP10-4, LEPROT, ZNF653, BCORL1, PGM3, DTX1, SCN2B, TRIM56, PSMB5, CCDC13, POLR2F, RPH3A, PTDSS1, PNKP, VWA2, NUDT2,
ITGA7, GALNT11, CCND3, CIITA, PPIL3, RPS6KL1, ACSL1, PDCD5, IBA57, CHN1, WDR33, CHD7, CDV3, GART, STK38, C14orf119, ZNF223, CALD1, THAP1, POLR3G, ACER1, DHRS13, CAMSAP2, AFTPH, MAPK1IP1L,
RAB22A, DHRS7B, EYA1, STXBP3, MTMR11, TIMM22, MAN1A2, RHOG, GRID2, FAM174A, ACSL4, KCNK5, TOMM22, CHMP1A, RABGGTA, PIGK, CTSA, PLSCR3, PPP2R1A, PPT2, ERLIN1, LRRC27, PYURF, FAM220A, WDR87,
CSNK1A1, ELOA, SSNA1, NOCT, HEATR5A, SERPINB1, MICOS10, TRNT1, EBF4, FZD3, DIRC1, USP42, B3GAT3, TOMM70, CCNG2, CYP4F3, SMOC1, ZNF200, LMTK2, ESCO1, CMTR1, AKAP12, H2AC18, MPZL3, SLC26A6,
CTSB, EIF3L, SNRPD1, TARDBP, UBA1, LCK, RNF217, GANAB, FMO5, ZSCAN22, ADSS1, TXLNB, DEPDC7, TOP1, NOP14, PPM1L, FYRD1, RASSF5, C2orf42, USP48, RGCC, MTFR1, ABHD5, FAM194C, HDAC9,
CCDC102A, TCF7L2, DROSHA, PRIMA1, SLC52A2, ABHD13, BACH2, NARF, ATAD3A, PPIL2, TIA1, TYW1B, MGP, ZNF91, NEK8, CHCHD6, KLHL27, CHIC1, PEX5L, BCS1L, DGUOK, FAM3B, DNHD1, LONRF3, BZW2,
BACH1, EIF4B, AQP3, AMN1, IGF2R, CTTNBP2, RAB5C, NUDT6, TMEM147, IBTK, CDC37L1, HK3, FGF1, TRAJ11, PI4KA, UBTD2, PNPT1, NES, AIMP2, MKRN2, PDIK1L, DEF8, ATP9A, ZNF791, COPS7B,
CORO1C, UPP1, DBI, ITGB5, MAL2, FOXP1, NSD1, RUNDC1, NEFH, FANCA, PIP4K2A, FARSA, RNF220, MIPEP, ZNF302, TXNDC16, DHRS12, CSNK1G3, C21orf91, NUMA1, TPH2, ZNF20, NRBF2, RABEP2, OVGP1,
INSYN2B, SLC71A3P, SPACA5, AP4S1, GSTZ1, PTPRM, FAM151B, ANO8, CEP57L1, HOXA6, ZNF92, AKT1, CDKL3, TRIM7, ARHGAP40, KCNK1, PHKA2, PRNT, ECD, TOP2A, GAR1, KDM2A, NAGK, FNDC3A, GDPD3,
ARMH4, CEBPB, TUBB3, KHDRBS3, ZRANB3, SPAM1, SLC9A9, CHMP7, ME1, RNF187, RPL17-C18orf32, KBTBD7, PPM1D, ZNF648, PRDX2, PHOSPHO2, SRP14, PNLIPRP1, RFC5, ZSCAN32, SEL1L2, CORO7, RBL1, DCP1B, LRFN3,
ANAPC16, PFKFB4, RTRAF, ZNF891, TMTC4, RPS16, EZH2, ASF1A, CCDC3, CLDN23, RGS9BP, PIR, UPF2, THYN1, RAB4B, ZNF704, NIF3L1, PPP2R5B, NUP153, NME5, SLC7A6OS, MRPL53, LEO1, NUTM1, HNRNPDL,
ZNF846, RASSF3, TGOLN2, FSAF1, FAM110A, TBCCD1, CENPK, ENTPD4, NUP98, SNRPG, PAXBP1, DNAH8, COPA, MLLT3, SPICE1, SUSD1, RIN2, SPTA1, MCM9, HOXD8, SECTM1, DNAJC12, TTC9C, SHOX2, SEC22B,
C18orf32, TNS3, QDPR, COQ10B, NLRP1, ZNF547, HOMER2, EMC9, PPIA, MCM4, KLHDC9, NUDCD1, FRMD3, NCF2, EIF2B3, SMAD6, NUBPL, PDAP1, IMMP2L, MTUS2, KNSTRN, CTNNA1, PIERCE2, TMEM210, DISP3,
ERN1, LONP2, KRTCAP2, MVD, NUBP1, UMPS, NUDCD2, PPM1M, COL19A1, CHD2, SEC11A, RUSC1, SEL1L, KIFC1, FAM216A, GORASP1, RAP1GDS1, ALS2, TBC1D23, VWA5A, LAPTM4B, RNASEH1, ZRSR2, KLC1, TRAFD1,
TSEN2, RALB, STAT1, ANXA2, IL4R, DUSP14, INPPL1, DOLK, NNMT, CTNNBL1, GPCPD1, NHSL1, SPTLC2, PLPP6, ACSF2, VSNL1, LIG1, POC1A, CDKL1, PSMB7, CCNA1, SIK2, ATP9B, EFHC1, STEAP2,
RPA3, VEGFB, GBA2, RHEBL1, TMPRSS13, PREPL, KCTD7, RPL27, PLAC8, CDC42BPB, RETSAT, EMC6, SMAD2, NCOA4, STX17, BCL9, TRAV8-3, RNF31, CIP2A, CRTAP, PTPN13, CBFA2T2, CLU, CCHCR1, SUPV3L1,
ERCC3, FEM1A, PTGR3, PHYKPL, ARID5B, RPS6KB2, ARHGEF12, GALNT1, POFUT1, MAPRE3, HOXB3, C3orf49, MORF4L1, SYTL2, BRMS1L, SIAE, KLK9, FBXW9, DNAAF5, CIAPIN1, MARK4, PRPSAP2, ZNF358, SGMS2, EML3,
NUDT3, MRPL17, KLHL20, SPTY2D1, INSL6, CALCRL, AP2S1, ZSWIM1, MBOAT2, SOWAHC, LNPEP, FNDC1, MED20, MAP1B, CCDC174, BORCS7-ASMT, ENY2, IRX5, TRAJ53, UBXN11, HMOX2, PAXX, FTL, CAPN15, CAMTA2,
INCA1, HACD2, TEX10, FGD3, LRR1, SLC38A9, ZFPL1, SYCP2, TRMT1, RNF114, EXTL3, LARS1, PSMB10, MPPE1, SCD, MAP7D1, PARD6B, CAPN7, RGL1, PSD3, RHOT1, DEGS2, CCL17, PCYOX1, NAT9,
GXYLT1, DONSON, ARHGEF7, FSTL4, U2AF1L4, CCDC69, RABL2B, NDST2, SS18L2, LLGL2, FAM222B, RPS19, ANKS1B, HOXA5, NIT2, TRPS1, TSEN15, ZNG1C, RAB27B, EPOR, MSRB2, STMN1, NKRF, SFT2D1, SNPH,
C1orf185, ABCD1, TEDC1, ZNF14, METTL8, ACSM3, ZNF84, ZPBP, ZBTB37, CENPX, ERP29, CMTM3, TMEM208, SMIM36, METTL21A, P2RX5, PSPH, H3C15, GPR37, TYMP, FAM167B, FAM24B, TRAV9-2, SPOPL, ARHGAP9,
SLC71A2, TRMU, ACBD3, SMOX, SUPT4H1, TTLL7, PSMD4, CD69, EAF2, FBXL14, FXN, DDA1, DAPK1, TRIM37, AGO3, CSNK2A2, UBE2D4, NOL9, STOM, GADD45GIP1, PELI3, DDR2, WNT7A, FBN1, KCNJ13,
NMI, ATP8B1, ALG11, TRADD, TNF, PIWIL2, MAD2L1, NRAS, NDUFB8, CCNH, CLIC2, PPP2R5C, GPR137, CYCS, MCTP1, PHF3, KRT17, ZNHIT1, NKTR, WNT9A, ATP5F1A, SLAIN2, RPGRIP1, PSORS1C1, MED13L,
SKA3, ZNF202, MMP1, TSPYL2, COBLL1, EIF4H, RTN3, RIGI, TSPAN4, PKMYT1, PDCD2, MRPS18C, PRIMPOL, SMAP1, TTPAL, POM121C, GAPVD1, GRN, APLP1, ZNF563, RELT, FBLN2, SLC15A2, MBOAT7, SERPINB6,
RNASEH2C, SMARCA5, AKR1D1, COMMD5, LCP2, TMEM35B, CENPM, CATSPERG, ANKMY1, TEAD4, CLDN19, XRN1, DHX9, SCAND1, OSR1, HOXB9, ADAM10, SLC10A7, RETREG3, KLC2, MAP3K10, TUBE1, LOC402624, STK11IP, GPR17,
PGAP2, ARPC4, PKHD1L1, PRKCH, DCLK3, ZNF85, HSPB8, ZNF770, USP1, NMNAT2, TAB1, OSGIN2, P2RX7, HUWE1, CBLN3, NRL, CAMK2G, MKX, RETREG2, TMCC2, LMX1B, COX14, MNT, ADCK2, PTGES3,
WSCD1, DNAI7, EBNA1BP2, BAX, TMEM39A, MRPL22, TEAD2, CBX5, KIAA0825, REM2, PI4K2B, MSRA, NLE1, MTRES1, CLIP4, ARTN, UBXN7, ETS2, PEX12, TYSND1, ZMIZ2, TGS1, BAHD1, ASAH2B, WDR13,
ZFAND5, PATZ1, UBALD1, HIF3A, MACROH2A1, SAMD14, MRPL13, ST3GAL4, EIF4A2, TMEM120A, DZIP3, LPAR6, ACTR1A, ADNP, FGD1, SLF2, PARP15, SLC25A39, DDX23, TRPC4, SLC35B3, PTPRE, HOXA7, ZNF211, NDRG1,
NR2F6, SUV39H1, ZNF33B, ZNF77, VPS41, GGACT, REXO1, PNPO, TRIM59, MCM5, CDKL2, ZNF544, PGM2L1, IPO8, SLF1, LHX2, TGFBR1, NR1D2, C2orf76, CCDC163, RAB23, ZWILCH, MRS2, PPM1E, TRAF4,
ARHGAP29, NUP133, ATF7-NPFF, HR, MICALL1, C5AR2, COMMD4, CGN, FAM13C, SHISA4, SYF2, C1QTNF6, RPS6KC1, ZKSCAN8, SECISBP2L, ETF1, PLCH2, ZNF419, ATP5MF, TOMM6, ADTRP, MOAP1, SPATA13, RAD52, NEIL3,
KLK11, SCGB2A1, TIGAR, ARHGAP24, RIOX2, SRGAP2C, TNFAIP2, JUND, SEH1L, PCNP, DMKN, DUSP19, AGPAT2, TTC23, DIP2A, MTRF1, WDR83, MFNG, ZMYND8, SCNM1, CLECL1, FBXO17, NOL3, LPCAT3, MRPL51,
GLB1, LEPR, ANKRD40CL, TEX48, SLCO4C1, AP3S1, HDX, GMCL1, MTMR10, PEX10, TPT1, PLCG1, GALNT8, AKAP6, ARHGAP15, NOL4, CLPTM1L, PEX2, YME1L1, ZNF285, POLR2E, THAP9, EGR4, AP2M1, SEMA6B,
ZFYVE27, TAF13, GZMK, CBL, UGT2B11, RAG1, ZNF438, OSBPL10, CHRAC1, RCHY1, YARS2, PKD2, SLC22A11, HNRNPF, KIF4B, NOC2L, ARAF, TMEM131, OGFR, FANK1, CCNI, LTF, IQCC, MESD, TIPE2,
DNTTIP1, RAPGEF3, URB2, PCDHB9, BTD, SERGEF, ZNF440, OSTF1, KDM4D, AP1AR, NET1, ZMAT2, KLHL3, CDC5L, RNF44, HERPUD2, CTR9, MYL9, OCLN, REL, CFAP161, HEXB, SPEF1, H3C1, LOC112694756,
DUSP12, ATP5F1E, RNPEP, HMGXB4, PAICS, OASL, SUPT16H, IDH3G, DUSP6, ZNF511-PRAP1, SEMA4A, ZFTRAF1, SLC37A2, CEP41, PMP22, DPH3, KIAA0232, FAF1, PGRMC2, SSU72, ZNF443, FZR1, NDUFA8, RABAC1, PPP3CC,
UNC79, DNAJC1, LNX2, DNM1, RBM12B, ZNF783, CRELD2, BRD1, ABCB6, ALOXE3, IDH2, FDPS, TUBB2A, SLC7A11, TPM4, CEP19, IPCEF1, MICOS10-NBL1, C8orf48, NUFIP2, QPRT, ACHE, CHRNB1, ZXDC, ADAMTS17,
GBP2, EEFSEC, FILIP1L, SLC19A3, BRSK1, SLIT3, SVBP, COMMD10, KRT84, BDKRB1, AK2, UBOX5, MET, SPIRE1, CNOT10, SPEF2, CKS1B, CBR4, PPP1R16B, TTLL4, ALDH9A1, HOXC5, TTC23L, TMEM128, SPMIP4,
PCTP, SUCO, PNPLA3, ZNF821, TXNDC12, ENO1, MAP1LC3B2, TEX264, OXLD1, PHTF1, XRCC4, OFD1, SHROOM4, PARP14, ASAP1, SLC38A1, PPP1R37, WNT5B, ATG13, KLRK1, ZFHX3, MRPL20, BRD4, RALY, NFATC2IP,
PTGDS, RBM17, FAM120B, HLA-B, CDON, KIF15, TCF12, TRAV13-2, GTF2B, CCDC192, HEPACAM2, TMSB10, SLC2A12, ATP2C2, ZSWIM4, GAS6, SELENOK, ABHD3, BCL2L2, LRCH4, SNRPA, HPCAL1, VHL, RPP38, SLX4IP,
COX4I1, ASB3, ZP1, NUS1, CASP4, NLRX1, CHRNA9, AKT1S1, IL6, CD24, TRAF2, ARID3A, EIF4E2, DHCR24, ARPC1B, GLB1L, AMZ1, BCL7B, SLC30A6, ZBED11, ZBTB7B, AKAP7, EGFL7, BEND3, HAGH,
QPCTL, TSPAN3, PPP3CA, CHRD, TMEM41A, ZNF615, MINDY2, TENM3, PTPN11, ARHGAP22, EPS15, KMT2B, ARFGAP1, RPF2, RPL26, MORN2, DNAJC6, MRPL41, PHLDA1, FA2H, ZNF45, KLHDC7A, RBMX2, MACROD1, RBM39,
CLEC12B, SP1, HIC1, LYN, BCAP29, KIF9, TSHR, ARF3, EHMT2, VANGL1, NT5C3A, RNF14, METRNL, NFIL3, DHX38, POLR1H, FBXW5, BRD7, METTL2A, LARP7, SLC36A3, ADGB, DMC1, GRAMD1A, PCDH9,
EYA4, MIDN, HSF4, ZMAT5, NHSL3, COQ6, TMPRSS11F, RAB3GAP1, ZNF512, PURB, IGDCC4, SSR1, RAB11FIP2, PALM, QSOX2, PCYOX1L, RAP2A, PDP2, FNIP1, PRKCSH, CFP, ATOSB, GSTM4, TCAIM, WDR46,
SEL1L3, SRSF6, TINAGL1, TVP23B, SEZ6, SNX4, TFB1M, PML, MTMR4, SLC25A4, PIM1, CACUL1, BTBD19, PPCS, CD99, WDR25, NBPF19, LYPLA1, DOCK9, CCDC12, MRTO4, CARMIL2, MBOAT1, SPAG4, CDH17,
RETREG1, TMEM41B, CSTF1, AIG1, ZNF785, BORCS7, TMEM201, ABCF1, KIAA1958, PALB2, RNF213, RNF5, CPN1, LOC441493, SLC35B4, C4orf33, FAM186A, CUX1, TEX53, SLC25A18, CD28, FARP1, KANTR, ITM2A, NOG
